Organism: Canis lupus familiaris
Source: Gene Ontology annotations
Aspect: biological process
Evidence codes: IBA biological aspect of ancestor; IEA electronic annotation; ISS sequence or structural similarity; NAS non-traceable author statement

Genes annotated directly (4):
- AQP1 (aquaporin 1): involved in, ISS; IEA
- HYOU1 (hypoxia up-regulated 1): involved in, NAS PMID:10837345; IEA
- NGB (neuroglobin): involved in, ISS; IEA
- VEGFA (vascular endothelial growth factor A): involved in, ISS

Genes annotated directly: involved in, IBA; IEA (6):
- EGLN3 (egl-9 family hypoxia inducible factor 3)
- FAM162A (family with sequence similarity 162 member A)
- EPAS1 (endothelial PAS domain protein 1)
- HIF1A (hypoxia inducible factor 1 subunit alpha)
- EGLN2 (egl-9 family hypoxia inducible factor 2)
- EGLN1 (egl-9 family hypoxia inducible factor 1)

Genes annotated directly: involved in, IEA (33):
- ACAA2 (acetyl-CoA acyltransferase 2)
- ADO (2-aminoethanethiol dioxygenase)
- ANGPT4 (angiopoietin 4)
- BAD (BCL2 associated agonist of cell death)
- BBC3 (BCL2 binding component 3)
- BNIP3 (BCL2 interacting protein 3)
- CITED2 (Cbp/p300 interacting transactivator with Glu/Asp rich carboxy-terminal domain 2)
- COXFA4L2 (cytochrome c oxidase hypoxia associated subunit FA4L2)
- FABP1 (fatty acid binding protein 1)
- GATA6 (GATA binding protein 6)
- HIF3A (hypoxia inducible factor 3 subunit alpha)
- LMNA (lamin A/C)
- MDM4 (MDM4 regulator of p53)
- MT-III (transcription initiation factor TFIID subunit 4)
- MTOR (mechanistic target of rapamycin kinase)
- NDRG1 (N-myc downstream regulated 1)
- NFE2L2 (NFE2 like bZIP transcription factor 2)
- NKX3-1 (NK3 homeobox 1)
- NOP53 (NOP53 ribosome biogenesis factor)
- NOTCH1 (notch receptor 1)
- OPRD1 (opioid receptor delta 1)
- P4HB (prolyl 4-hydroxylase subunit beta)
- PGK1 (phosphoglycerate kinase 1)
- PIN1 (peptidylprolyl cis/trans isomerase, NIMA-interacting 1)
- PINK1 (PTEN induced kinase 1)
- PMAIP1 (phorbol-12-myristate-13-acetate-induced protein 1)
- RGCC (regulator of cell cycle)
- SFRP1 (secreted frizzled related protein 1)
- SLC8A3 (solute carrier family 8 member A3)
- TERT (telomerase reverse transcriptase)
- TGFB1 (transforming growth factor beta 1)
- TWIST1 (twist family bHLH transcription factor 1)
- ZFP36L1 (ZFP36 ring finger protein like 1)

Further genes annotated to more specific terms (3):
ATF2, PDK1, PDK3

GO term: cellular response to hypoxia
Any process that results in a change in state or activity of a cell (in terms of movement, secretion, enzyme production, gene expression, etc.) as a result of a stimulus indicating lowered oxygen tension. Hypoxia, defined as a decline in O2 levels below normoxic levels of 20.8 - 20.95%, results in metabolic adaptation at both the cellular and organismal level.
Identifier: GO:0071456
Synonyms: cellular response to hypoxic stress; cellular response to lowered oxygen tension
Parent terms: is a response to hypoxia; is a cellular response to stress; is a cellular response to decreased oxygen levels
Child terms with annotated genes: hypoxia-inducible factor-1alpha signaling pathway (2); intrinsic apoptotic signaling pathway in response to hypoxia (2)
